Organism: Homo sapiens
Source: miEAA, GO Annotations indirect mature

microRNAs (89):
hsa-miR-103a-3p, hsa-miR-106b-5p, hsa-miR-107, hsa-miR-1237-5p, hsa-miR-1277-5p, hsa-miR-1289, hsa-miR-1295b-3p, hsa-miR-149-5p, hsa-miR-152-3p, hsa-miR-15a-5p, hsa-miR-15b-5p, hsa-miR-16-5p, hsa-miR-186-3p, hsa-miR-186-5p, hsa-miR-18a-3p, hsa-miR-1908-5p, hsa-miR-193b-3p, hsa-miR-195-5p, hsa-miR-199a-5p, hsa-miR-199b-5p, hsa-miR-205-5p, hsa-miR-2053, hsa-miR-21-5p, hsa-miR-24-3p, hsa-miR-26a-5p,
hsa-miR-301a-5p, hsa-miR-301b-5p, hsa-miR-302a-3p, hsa-miR-31-5p, hsa-miR-3161, hsa-miR-3180, hsa-miR-3180-3p, hsa-miR-3196, hsa-miR-3198, hsa-miR-324-3p, hsa-miR-324-5p, hsa-miR-328-5p, hsa-miR-3617-5p, hsa-miR-3658, hsa-miR-3664-5p, hsa-miR-3667-5p, hsa-miR-3910, hsa-miR-410-3p, hsa-miR-424-5p, hsa-miR-425-5p, hsa-miR-4256, hsa-miR-4294, hsa-miR-4309, hsa-miR-4310, hsa-miR-4468,
hsa-miR-4488, hsa-miR-4670-3p, hsa-miR-4697-5p, hsa-miR-4706, hsa-miR-4714-5p, hsa-miR-4726-3p, hsa-miR-4747-3p, hsa-miR-4749-5p, hsa-miR-4750-3p, hsa-miR-488-5p, hsa-miR-495-3p, hsa-miR-497-5p, hsa-miR-514a-5p, hsa-miR-526b-3p, hsa-miR-548aa, hsa-miR-548ap-3p, hsa-miR-548as-3p, hsa-miR-548at-3p, hsa-miR-548ay-3p, hsa-miR-548t-3p, hsa-miR-556-3p, hsa-miR-5585-5p, hsa-miR-5688, hsa-miR-5702, hsa-miR-590-3p,
hsa-miR-599, hsa-miR-641, hsa-miR-6507-5p, hsa-miR-663a, hsa-miR-6787-5p, hsa-miR-6798-5p, hsa-miR-6816-5p, hsa-miR-6838-5p, hsa-miR-6885-5p, hsa-miR-7157-5p, hsa-miR-744-5p, hsa-miR-769-3p, hsa-miR-92a-3p, hsa-miR-935

microRNA set: microtubule cytoskeleton organization involved in mitosis (GO:1902850)
